microRNA set: negative regulation of tumor necrosis factor-mediated signaling pathway
Species: Homo sapiens
Database: miEAA, miRPathDB GO Biological process mature

microRNAs (3):
hsa-miR-133a-3p, hsa-miR-135a-5p, hsa-miR-135b-5p
